# PTF1A

Organism: Homo sapiens
Source: Harmonizome dataset Pathway Commons Protein-Protein Interactions
Set type: interacting protein
Association: protein-protein associations from low-throughput or high-throughput protein-protein interaction data
Measurement: association by data aggregation

pancreas specific transcription factor, 1a. This gene encodes a protein that is a component of the pancreas transcription factor 1 complex (PTF1) and is known to have a role in mammalian pancreatic development. The protein plays a role in determining whether cells allocated to the pancreatic buds continue towards pancreatic organogenesis or revert back to duodenal fates. The protein is thought to be involved in the maintenance of exocrine pancreas-specific gene expression including elastase 1 and amylase. Mutations in this gene cause cerebellar agenesis and loss of expression is seen in ductal type pancreas cancers. [provided by RefSeq, Jul 2008] (NCBI Entrez Gene Database, 256297)

Genes (1):
- TCF12 (transcription factor 12)

Link: http://www.ncbi.nlm.nih.gov/gene/256297
